Organism: Homo sapiens
Source: HGNC gene groups

Members (4):
SPSB1, SPSB2, SPSB3, SPSB4

Gene group: SplA/ryanodine receptor domain and SOCS box containing family (SPSB)
References: PMID:20561531.
Identifier: HGNC group 2312
